Organism: Homo sapiens
Source: Alliance of Genome Resources disease annotations
Evidence codes: IAGP association of genotype and phenotype; IEA electronic annotation

Associated genes (1):
- SRP54 (signal recognition particle 54): implicated, IAGP | implicated via orthology, IEA based on SRP54 (Sce)

Disease: severe congenital neutropenia 8
An autosomal dominant severe congenital neutropenia characterized by decreased neutrophils and onset of recurrent bacterial infections in early infancy that has material basis in heterozygous mutation in the SRP54 gene on chromosome 14q13.2.
Identifier: DOID:0112135
Synonyms: autosomal dominant severe congenital neutropenia 8 with or without pancreatic dysfunction and/or neurological abnormalities; SCN8; SDSL; severe congenital neutropenia 8, autosomal dominant, with or without pancreatic dysfunction and/or neurologic abnormalities; severe congenital neutropenia, autosomal dominant 8; Shwachman-Diamond syndrome-like
Parent terms: is a autosomal dominant severe congenital neutropenia
